Structure: spinal cord pia mater
Species: Mus musculus
Database: Alliance of Genome Resources curated wild-type expression
Identifier: EMAPA:17807
Parent terms: part of spinal cord meninges; part of pia mater
Aspect: anatomical structure

Genes expressed here (4):
- Odr4 (odr4 GPCR localization factor homolog): (TS23, RNA in situ) PMID:21267068
- Nid2 (nidogen 2): (TS22, RNA in situ) PMID:12243745
- Gjb2 (gap junction protein, beta 2): (TS22, knock-in reporter) PMID:14686892
- Sema6a (sema domain, transmembrane domain (TM), and cytoplasmic domain, (semaphorin) 6A): (TS21, RNA in situ) PMID:9204478
